Organism: Rattus norvegicus
Source: Gene Ontology annotations
Aspect: molecular function
Evidence codes: IBA biological aspect of ancestor; IDA direct assay; IEA electronic annotation; ISO sequence orthology; TAS traceable author statement

Genes annotated directly (11):
- Tgfbr2 (transforming growth factor, beta receptor 2): enables, IBA
- Acvr1b: contributes to, ISO | enables, IBA; ISO
- Acvrl1: enables, ISO
- Fst (follistatin): enables, TAS PMID:12203361; IBA; IEA; ISO
- Tgfbr3 (transforming growth factor beta receptor 3): enables, IDA PMID:12385827
- Fstl3 (follistatin like 3): enables, IBA; ISO
- Acvr1: enables, ISO
- Tgfbr1 (transforming growth factor, beta receptor 1): enables, IBA
- Acvr2a: enables, IDA PMID:12385827; TAS PMID:12770730; IEA; IBA; 1 more | contributes to, ISO
- Acvr2b: enables, IDA PMID:12385827; TAS PMID:12770730; IBA; IEA; 1 more
- Acvr1c: enables, IDA PMID:15196700

Shown not to apply (1):
- Acvr1c : enables, IDA PMID:8940033

GO term: activin binding
Binding to activin, a dimer of inhibin-beta subunits.
Identifier: GO:0048185
Parent terms: is a protein-containing complex binding
